Gene list: Carotid Circulation Transient Ischemic Attack
Species: Homo sapiens
Database: Harmonizome dataset DisGeNET Gene-Disease Associations
Link: https://www.disgenet.org/browser/0/1/0/C0751019
Set type: disease
Association: gene-disease associations curated from genetic association studies
Measurement: genetic association by data aggregation from genome-wide association and other genetic association studies

Genes (10):
ADORA1, BAD, C3, CASP9, CYCS, HTRA2, ILK, NDRG2, SOD1, SOD2
